Term: hereditary ataxia
Species: Homo sapiens
Database: DISEASES (Jensen lab), knowledge channel; confidence from 1 to 5
Description: A neurodegenerative disease that is characterized by slowly progressive incoordination of gait and often associated with poor coordination of hands, speech, and eye movements.
Identifier: DOID:0050951
Synonyms: hereditary ataxias
Parent terms: is a neurodegenerative disease; is a Ataxia
Child terms with annotated genes: cerebellar ataxia (72); spastic ataxia (1); X-linked hereditary ataxia (1); episodic ataxia (5)

Genes annotated directly: confidence 4, UniProtKB-KW (36):
MME, FAT2, TPP1, TGM6, ELOVL4, ATXN7-2, STUB1, CACNA1G, VPS41, PNPT1, ELOVL5, SCYL1, PPP2R2B, TBP, TDP2, ITPR1, THAP11, EEF2, ATXN10, DAB1, ATXN7, CCDC88C, TRPC3, KCND3, PRKCG,
KCNC3, PUM1, DAGLA, BEAN1, TTBK2, PLD3, ZFHX3, AFG3L2, GRM1, SNX14, TMEM240

Genes annotated directly: confidence 5, MedlinePlus (14):
ATN1 SACS SYNE1 FMR1 SETX PNKP APTX XRCC1 KCNA1 SLC1A3 PIK3R5 SCN2A ATM FXN

Genes annotated directly: confidence 5, MedlinePlus | confidence 4, UniProtKB-KW (6):
ATXN1, ATXN3, NOP56, FGF14, CACNA1A, ATXN2

Further genes annotated to more specific terms (20):
AGRN, APCS, APOE, APP, CLU, CST3, DNAJC19, GPC1, HSPG2, IFT140, ITM2B, PNPLA6, RNF216, SDC1, SDC2, SDC3, SERPINA3, SIL1, TTPA, TWNK
